Organism: Xenopus tropicalis
Source: Gene Ontology annotations
Aspect: cellular component
Further genes annotated only to more specific terms: 456
Evidence codes: IBA biological aspect of ancestor; IEA electronic annotation; ISS sequence or structural similarity

Genes annotated directly (4):
- pi4k2a (phosphatidylinositol 4-kinase type 2 alpha): located in, ISS; IEA
- cpeb3 (cytoplasmic polyadenylation element binding protein 3): located in, ISS
- plppr1 (phospholipid phosphatase related 1): located in, ISS; IEA
- fmr1 (fragile X messenger ribonucleoprotein 1): located in, ISS; IEA | is active in, IBA

Genes annotated directly: located in, IEA (23):
dcx, dnaaf4, dip2b, dip2a, XB5843935, itgb1, th, gpr179, gpr158, cnr2, fat3, dbn1, cdk5r1, amigo1, flrt1, dlg3, atp13a2, app, pnlip, dclk1, cln3, plppr2, LOC100486017

Genes annotated directly: located in, IEA | is active in, IBA (5):
dlg1 dlg2 dlg4 slc6a4 stau1

Genes annotated directly: is active in, IBA (123):
asb12.2, tenm1, npy5r, dtnbp1, kcnn1, pcsk1, tnks2, cyfip1, ptgs1, cacna1b, chrna5, klhl14, limk1, chrnb3, XB996286, napepld, XB982628, LOC100494266, kcnn3, adcyap1, ankrd27, chrnb2, rtn4, tenm3, pacrg,
oprm1, rgs9bp-c, rac3, chrna1, XB994602, LOC100497775, stmn2, LOC116410385, rgs6, reln, rgs9bpl, camk2d, inpp5k, cacna1e, sstr1, LOC101731452, cadm1, rgs7bp, ift20, chrne, oprk1, rgs9, sv2a, LOC101734133, sstr3,
git1, prlhr, ric3, mchr1, kcnn4, cdh2, oprd1, crnkl1, LOC100487782, rtn3, chrnb4, stmn3, cacna1f, pick1, cyfip2, chrna6, grin1, tenm2, bbs7, vip, rgs9bp, crhr1.2, chrna7, fam107a, chrna10,
sstr4, cpeb2, stmn1, sstr5, mchr2, camk2a, emilin2, frx1l, camk2g, fxr1, npbwr1, cacna1c, mapkapk5, rph3a, bbs2, lyl1, chrng, sstr2, LOC100498032, chat, LOC101734126, htr3b, inpp5j, npy1r, nhsl1,
oprl1, tenm4, mapkapk2, chrna9, nrsn1, npy4r, chrnd, ptgs2, cpeb4, pcsk2, stmn4, cacna1a, camk2b, tph2, cpeb1, htr3a, mchr1.2, kcnn2, LOC101732933, chrna4, cacna1s, chrnb1, inpp5b

GO term: neuron projection
A prolongation or process extending from a nerve cell, e.g. an axon or dendrite.
Identifier: GO:0043005
Synonyms: neuron process; neuron protrusion; neuronal cell projection
Parent terms: is a plasma membrane bounded cell projection
Child terms with annotated genes: axon (207); dendrite (231); stereocilium (20); neuron projection membrane (26); neuron projection terminus (39); neuron spine (57); kinocilium (5); dendritic tree (231); photoreceptor cell cilium (61); neuron projection cytoplasm (2); dendritic filopodium (1); growth cone filopodium (1)
